SNU-1076
Homo sapiens, Enrichr library DepMap WG CRISPR Screens Broad CellLines 2019

Set type: genes whose CRISPR knockout reduces the fitness of a cancer cell line
Resource: https://depmap.org/

Genes (340):
RAB10 UBE2S FCGR1BP EMC6 TAF12 MRPL44 STT3A ADAR TM7SF2 EEF1E1 SLC35B2 NDUFAF7 TUBB4B MED24 GRHL2 ARF3 TNPO1 MRPL23 INTS12 GOLGA8N ARID3A TRAF2 ACACA ZNHIT1 MIGA2
ADAT3 FDX2 LGALS9B ARHGEF7 H2AC18 TADA1 FLII PCNX3 NDUFA10 UQCR10 LCE1E CDYL FIS1 PRODH2 SREBF1 KLF5 PRUNE1 TWF1 GATC ACLY GGNBP2 TEPSIN COG6 MOGS NEUROG3
NDUFC2 TULP1 DYNC1LI2 ARPC2 CCP110 DEXI UBFD1 LIX1L DPH2 CKAP2L SLC35G6 CAMLG RRAGC NCOA4 GABPB1 CENPP EMC2 CEP55 ZBTB12 LARP1 GTPBP1 ITGB1 DPPA2 POLG FOXRED1
ERBB2 NRBF2 BRAT1 ODR4 KRTAP10-9 UGP2 H1-3 ARID2 EXT1 NSUN4 VPS72 LCE3A GAB1 ATXN7L3 KIF20A PHF23 REEP1 CAPS SLC7A1 GOLGA6L10 RRAGA PTDSS1 SMARCA5 MGAT1 KRT17
RNF103 PAK2 DNM1 XPOT EFR3A WBP1L REXO2 PALM TBC1D29P TRNP1 GATB CARS2 SLX9 DDX39B CDK12 TFAP4 CCDC78 CASC3 WDR59 MRPL24 ADNP NDUFB5 NUP58 CYP4F11 GTF2F1
TAF13 GTPBP8 NBPF15 EGFR PIK3CA LCE3C CTDNEP1 SLC4A5 KIF22 FASN TECR ECSIT TM9SF2 RPUSD4 MSL1 WDR83OS SSB EGLN1 VPS36 C12orf56 PXN MT2A ILK PDCD6IP SET
DNAJB6 SPTSSA USH1G MRPL46 C19orf25 NDUFB3 ZNF506 PYURF CEP97 ACTR5 GADD45GIP1 CYB5B DNAJC13 RHEB ZZZ3 MEMO1 PPP6R3 PF4 PDCL3 H2BC21 NDUFAF1 MTRF1L ACTR3 EIF5AL1 DPM3
SOCS3 COX11 WASHC3 NDUFB9 CBLN1 KDSR TUBB4A RAB18 TSC22D2 EPC2 DOLPP1 ELOVL1 BRD2 LPAR2 SPACA7 NDUFS8 NDUFS1 PIP5K1A UBE4B NIPBL STXBP3 SOWAHC YAP1 ARMC6 GFPT1
ATP5PF NDUFV2 PALB2 CDC25B SLC71A1 MIB1 UFSP2 ALX3 MAD2L1BP STX4 COA6 UMPS RAD50 USE1 PFDN4 SNRPB2 UBE2C RALY C3orf38 SMAGP ERBB3 KRTCAP2 CIT SMARCA4 ALG6
GPI H2BC15 STT3B TBC1D28 RARRES2 EXT2 CERS2 ESCO2 TM2D2 ZNF816 WDR83 PDCL TPM2 OPA1 SREK1 ATP5PO DPM1 MRM2 KCNK4 CWC25 ALG8 TUBD1 TMEM165 SPEF1 SUDS3
CRAMP1 TREML2 VTI1B FKBP1A NDUFB7 NDUFA13 C1orf74 TRIT1 LIG3 UPF3A ATP6V0D1 STN1 PRAMEF5 MRPS28 CDK4 PAXIP1 OR3A3 MRPL30 GTPBP2 ESRRA KRT6A ABHD17A GATAD2A UGT2B11 TAF4
NDUFB2 TBP SMUG1 RBM33 TRMT10C KLF7 HDAC7 MRPL37 PTAR1 RBX1 NGRN BTF3 LST1 OR4N2 KCNC4 PAGR1 COIL TBL1XR1 MAEA CTC1 SPRING1 MED25 GOLGA6L6 BLTP2 RAB11A
MRPS2 GUCA2A KRTAP9-4 ACSL3 NPIPA5 DDX19B STAMBP TRIP13 VPS4B SCAF4 PMM2 NDUFS7 PEF1 ALG5 B3GNT3 H2BC18 AFF3 MTERF4 CRIPT MCRS1 DPH5 TIMMDC1 CEPT1 OST4 PSAT1
ABT1 EAF2 VCPIP1 CEP68 NSMCE4A MARCHF5 MEX3A WDTC1 C19orf67 CMIP HNRNPCL1 UXS1 MINDY1 KCNIP3 PYGM
